Organism: Homo sapiens
Source: Harmonizome dataset HMDB Metabolites of Enzymes
Set type: metabolite
Association: protein-metabolite associations by manual literature curation
Measurement: association by literature curation

Genes (34):
- APOA1 (apolipoprotein A1)
- APOA4 (apolipoprotein A4)
- APOA5 (apolipoprotein A5)
- APOB (apolipoprotein B)
- APOC3 (apolipoprotein C3)
- APOE (apolipoprotein E)
- CD36 (CD36 molecule (CD36 blood group))
- CEL (carboxyl ester lipase)
- CES1 (carboxylesterase 1)
- CETP (cholesteryl ester transfer protein)
- CPT1A (carnitine palmitoyltransferase 1A)
- CPT1B (carnitine palmitoyltransferase 1B)
- CPT2 (carnitine palmitoyltransferase 2)
- DGAT1 (diacylglycerol O-acyltransferase 1)
- DGAT2 (diacylglycerol O-acyltransferase 2)
- LIPA (lipase A, lysosomal acid type)
- LIPC (lipase C, hepatic type)
- LIPE (lipase E, hormone sensitive type)
- LIPF (lipase F, gastric type)
- LIPG (lipase G, endothelial type)
- LPL (lipoprotein lipase)
- MGLL (monoglyceride lipase)
- MOGAT1 (monoacylglycerol O-acyltransferase 1)
- MOGAT2 (monoacylglycerol O-acyltransferase 2)
- MOGAT3 (monoacylglycerol O-acyltransferase 3)
- MTTP (microsomal triglyceride transfer protein)
- P4HB (prolyl 4-hydroxylase subunit beta)
- PLB1 (phospholipase B1)
- PNLIP (pancreatic lipase)
- PNLIPRP1 (pancreatic lipase related protein 1)
- PNLIPRP2 (pancreatic lipase related protein 2 (gene/pseudogene))
- PNPLA3 (patatin like domain 3, 1-acylglycerol-3-phosphate O-acyltransferase)
- PNPLA4 (patatin like domain 4, phospholipase and triacylglycerol lipase)
- SLC27A1 (solute carrier family 27 member 1)

Gene list: TG(18:0/22:4(7Z,10Z,13Z,16Z)/20:5(5Z,8Z,11Z,14Z,17Z))
Link: http://www.hmdb.ca/metabolites/HMDB45258
